trans-Golgi network to recycling endosome transport
Danio rerio, Gene Ontology annotations

The directed movement of substances, in membrane-bounded vesicles, from the trans-Golgi network to the recycling endosomes.

Identifier: GO:0044795
Parent terms: is a endosomal transport
Aspect: biological process
Evidence codes: ISS sequence or structural similarity

Genes annotated directly (1):
- rab13 (RAB13, member RAS oncogene family): involved in, ISS
